# hereditary spastic paraplegia 54

Organism: Danio rerio
Source: Alliance of Genome Resources disease annotations
Evidence codes: IEA electronic annotation

A hereditary spastic paraplegia that has material basis in mutation in the DDHD2 gene on chromosome 8p11.

Associated genes (3):
- ddhd1a (DDHD domain containing 1a): implicated via orthology, IEA based on DDL1 (Sce)
- ddhd2 (DDHD domain containing 2): implicated via orthology, IEA based on DDHD2 (Hsa), DDL1 (Sce), Ddhd2 (Mmu)
- sec23ip (SEC23 interacting protein): implicated via orthology, IEA based on DDL1 (Sce)

Identifier: DOID:0110806
Synonyms: autosomal recessive spastic paraplegia 54; autosomal recessive spastic paraplegia type 54; DDHD2-RELATED DISORDERS; SPG54
Parent terms: is a autosomal recessive disease; is a hereditary spastic paraplegia
